Organism: Mus musculus
Source: Gene Ontology annotations
Aspect: biological process
Evidence codes: IDA direct assay; IEA electronic annotation; ISO sequence orthology; ISS sequence or structural similarity

Genes annotated directly (2):
- Dpep1 (dipeptidase 1): involved in, IDA PMID:12738806; ISS; IEA; ISO
- Abcc2 (ATP-binding cassette, sub-family C member 2): involved in, ISO

GO term: antibiotic metabolic process
The chemical reactions and pathways involving an antibiotic, a substance produced by or derived from certain fungi, bacteria, and other organisms, that can destroy or inhibit the growth of other microorganisms.
Identifier: GO:0016999
Synonyms: antibiotic metabolism
Parent terms: is a metabolic process
